Retinitis pigmentosa_Autosomal Dominant
Homo sapiens, PanelApp Australia gene panels (green: diagnostic grade; amber: borderline; red: low evidence)

This panel contains genes that cause nonsyndromic autosomal dominant retinitis pigmentosa. It was developed for use in the Royal Melbourne Hospital ocular genetics clinic. It is a consensus panel used by VCGS. Please consider the Retinitis Pigementosa Superpanel, the Syndromic Retinopathy and the Retinal Disorders Superpanel where inheritance pattern is unclear and/or additional features are present.

Parent terms: is a Ophthalmological disorders

Genes on the panel (37):
- VWA8 (von Willebrand factor A domain containing 8): green, (monoallelic; Retinitis pigmentosa 97, MIM#620422) PMID:37012052 PMID:40638000
- FSCN2 (fascin actin-bundling protein 2, retinal): red, (monoallelic; Retinitis pigmentosa 30 MIM#607921; Macular degeneration) PMID:16043865 PMID:18450588
- RP1 (RP1 axonemal microtubule associated): green, (both monoallelic and biallelic; Retinitis pigmentosa 1, 180100)
- PRPF6 (pre-mRNA processing factor 6): amber, (monoallelic; Retinitis pigmentosa 60, MIM# 613983) PMID:21549338 PMID:32335390
- PRPH2 (peripherin 2): green, (both monoallelic and biallelic; PRPH2-related retinopathy MONDO:1040055)
- ACTG1 (actin gamma 1): amber, (monoallelic; Retinitis pigmentosa MONDO:0019200, ACTG1-related)
- NRL (neural retina leucine zipper): green, (monoallelic; Retinitis pigmentosa 27, MIM#613750; retinitis pigmentosa 27 MONDO:0013402) PMID:10192380 PMID:11039579
- RHO (rhodopsin): green, (both monoallelic and biallelic; Retinitis pigmentosa 4, autosomal dominant or recessive, 613731; Congenital Stationary Night Blindness)
- TOPORS (TOP1 binding arginine/serine rich protein, E3 ubiquitin ligase): green, (monoallelic; Retinitis pigmentosa 31, MIM#609923; TOPORS-related retinopathy MONDO:0700233) PMID:17924349 PMID:28041643
- C1QTNF5 (C1q and TNF related 5): green, (monoallelic; Retinal degeneration, late-onset, autosomal dominant MIM#605670) PMID:33949280 PMID:12944416
- CRX (cone-rod homeobox): green, (monoallelic; Cone-rod retinal dystrophy-2, 120970; Leber congenital amaurosis 7, 613829)
- GUCA1B (guanylate cyclase activator 1B): amber, (monoallelic; Retinitis pigmentosa 48, MIM#613827) PMID:15452722 PMID:26161267
- CA4 (carbonic anhydrase 4): red, (monoallelic; Retinitis pigmentosa 17, 600852) PMID:15563508 PMID:15090652
- PRPF4 (pre-mRNA splicing tri-snRNP complex factor PRPF4): green, (monoallelic; Retinitis pigmentosa 70, MIM# 615922) PMID:24419317 PMID:25383878
- BEST1 (bestrophin 1): green, (both monoallelic and biallelic; Microcornea, rod-cone dystrophy, cataract, and posterior staphyloma, 1; Maculopathy, bull's-eye)
- SAG (S-antigen visual arrestin): red, (monoallelic; Retinitis pigmentosa 47, MIM# 613758) PMID:28549094 PMID:33047631
- PRPF8 (pre-mRNA processing factor 8): green, (monoallelic; Retinitis pigmentosa 13, MIM#600059; PRPF8-related retinopathy MONDO:0700234) PMID:17061239 PMID:11910553
- IMPDH1 (inosine monophosphate dehydrogenase 1): green, (monoallelic; Retinitis pigmentosa 10, 180105; Leber Congenital Amaurosis) PMID:16384941
- HK1 (hexokinase 1): green, (monoallelic; Retinitis pigmentosa 79, MIM#  617460) PMID:25316723 PMID:25190649
- CRB1 (crumbs cell polarity complex component 1): green, (both monoallelic and biallelic; Pigmented paravenous chorioretinal atrophy, 172870; Leber congenital amaurosis 8, 613835)
- PRPF31 (pre-mRNA processing factor 31): green, (monoallelic; Retinitis pigmentosa 11, 600138) PMID:32014492
- SPP2 (secreted phosphoprotein 2): red, (monoallelic; Autosomal dominant retinitis pigmentosa) PMID:26459573
- SEMA4A (semaphorin 4A): red, (monoallelic; Cone-rod dystrophy 10, 610283; Retinitis pigmentosa 35, 610282) PMID:16199541 PMID:28805479
- KLHL7 (kelch like family member 7): green, (monoallelic; Retinitis pigmentosa 42, 612943)
- NR2E3 (nuclear receptor subfamily 2 group E member 3): green, (monoallelic; retinitis pigmentosa MONDO:0019200) PMID:17564971
- IMPG1 (interphotoreceptor matrix proteoglycan 1): green, (monoallelic; Retinitis pigmentosa, MONDO:0019200) PMID:32817297
- ROM1 (retinal outer segment membrane protein 1): green, (monoallelic; Retinitis pigmentosa 7, digenic, 608133) PMID:32036094 PMID:8202715
- SNRNP200 (small nuclear ribonucleoprotein U5 subunit 200): green, (monoallelic; Retinitis pigmentosa 33, MIM#610359; SNRNP200-related dominant retinopathy MONDO:0800098) PMID:23029027 PMID:26720483
- PITPNM3 (PITPNM family member 3): red, (monoallelic; Cone-rod dystrophy 5, 600977) PMID:22405330 PMID:17377520
- PRKCG (protein kinase C gamma): red, (monoallelic; Retinitis pigmentosa 11 MIM#600138) PMID:9545390 PMID:16828200
- PRPF3 (pre-mRNA processing factor 3): green, (monoallelic; Retinitis pigmentosa 18, MIM# 601414) PMID:11773002 PMID:27886254
- RPE65 (retinoid isomerohydrolase RPE65): green, (both monoallelic and biallelic; Retinitis  pigmentosa 20; Leber congenital amaurosis 2, 204100)
- RP9 (RP9 pre-mRNA splicing factor): red, (monoallelic; Retinitis pigmentosa 9, 180104) PMID:16799052 PMID:16671097
- ARL3 (ARF like GTPase 3): amber, (both monoallelic and biallelic; Retinitis pigmentosa 83; Joubert syndrome 35) PMID:26936825 PMID:16565502
- RDH12 (retinol dehydrogenase 12): green, (both monoallelic and biallelic; Leber congenital amaurosis 13, 612712; Retinitis Pigmentosa)
- ADIPOR1 (adiponectin receptor 1): amber, (both monoallelic and biallelic; syndromic retinitis pigmentosa; non-syndromic autosomal dominant retinitis pigmentosa) PMID:26662040 PMID:25736573
- PDE6B (phosphodiesterase 6B): green, (monoallelic; Night blindness, congenital stationary, autosomal dominant 2, MIM#163500) PMID:8075643 PMID:17044014
